episodic mitochondrial myopathy with optic atrophy and reversible leukoencephalopathy
Rattus norvegicus, Rat Genome Database disease ontology annotations

A multiple mitochondrial dysfunctions syndrome characterized by childhood onset of progressive muscle weakness and exercise intolerance, with episodic exacerbation, that has material basis in homozygous mutation in the FDX2 gene on chromosome 19p13. Additional more variable features include optic atrophy, reversible leukoencephalopathy, and later onset of a sensorimotor polyneuropathy.

Identifier: DOID:0070734
Synonyms: Episodic mitochondrial myopathy with or without optic atrophy and reversible leukoencephalopathy; MEOAL; MMDS8; Multiple mitochondrial dysfunctions syndrome 8
Parent terms: is a autosomal recessive disease; is a multiple mitochondrial dysfunctions syndrome; is a optic atrophy; is a mitochondrial myopathy; is a Leukoencephalopathies
Evidence codes: ISO sequence orthology

Genes annotated directly (1):
- Fdx2 (ferredoxin 2): ISO from OMIM
